xeroderma pigmentosum group C
Drosophila melanogaster, Alliance of Genome Resources disease annotations

A xeroderma pigmentosum characterized by increased propensity to develop malignant melanoma that has material basis in mutation in the XPC gene on chromosome 3p25.

Identifier: DOID:0110844
Synonyms: Xeroderma Pigmentosum, Complementation Group C; xeroderma pigmentosum III; XP3; XPC; XPCC; XP group C
Parent terms: is a xeroderma pigmentosum
Evidence codes: IEA electronic annotation

Associated genes (1):
- Xpc (Xeroderma pigmentosum, complementation group C): implicated via orthology, IEA based on XPC (Hsa), Xpc (Mmu)
